Transcription factor: GCM1 (GCM transcription factor 1)
Species: Homo sapiens
Database: ChEA3 tissue library, heart
Content: genes co-expressed with the factor in samples of this tissue

Co-expressed genes (300):
RP11-334E6.2, CHIAP2, GSDMA, ANKMY1, SULT1C4, CIROZ, HSP90AA2P, SCML4, RP11-1016B18.1, MZB1, KRT18P59, RPL21P135, USP9YP3, GFRAL, PDILT, AC083899.1, RP11-270M14.1, RP11-331G2.6, ANKRD36BP2, FAM9B, RP13-130D24.1, TP53AIP1, ARHGAP42P4, PATE1, PPP1R26P2,
RP11-98P2.1, SLC25A38P1, CKAP2P1, RP11-160H12.3, GAPDHP20, SHC1P2, ETF1P2, RP11-294C11.8, RP11-72M10.8, SIGLEC21P, OR7D1P, RP11-15H7.2, RP11-28O3.1, OR11H6, OPN1MW, OR14C36, KRTAP5-5, AC009518.2, DUX4L19, DDX6P2, KRT76, ZNF33CP, AC007551.2, RPSAP69, AGGF1P3,
RPSAP5, TEX101, PKMP5, TNRC18P3, TTPA, DISP1, ACER3, CCL28, KCNV2, UBASH3A, SPATA31C1, SLC6A11, UGT1A10, SLC9A4, KRT8P11, OTOG, RAET1K, C4orf36, FRMPD2B, CPB2, UPP2, PNPLA1, CD70, SPATA21, RP11-820K3.3,
PSG6, SLC27A5, RPS11P6, AC008686.1, TSSK1A, TDRD12, RAET1E, SDR42E1, CLLU1, LAX1, KB-1980E6.2, CACNA1B, MAP3K15, AK7, HMGB1P8, STAR, RP11-52B19.10, RP11-402K9.1, ZCWPW2, DYNC2LI1, GNG3, PCDHA9, EVPL, MROH8, CNBD2,
FAM90A24, IFT20, FCGR3B, DEF6, FUT3, AP003068.18, RNASE10, ACTG1P9, ABCC2, CFAP74, SLC26A8, ARSK, KLF2P4, TULP2, SWSAP1, MS4A4E, MPZL3, RIMKLBP2, OTOA, ZNF419, POLN, IL1R2, CATSPERG, RP3-499B10.3, GALR1,
KCNAB3, SPC25, RGS8, IKBKE, AP1S3, KLK10, CFAP46, TGFA, GALK2, EEF1A1P4, MUC20P1, INPP5F, CASP8, RP11-386I23.1, ACBD7, SGO2, CXCL16, NIBAN3, PSTPIP1, CLCN2, TREM1, RNF212, PLEKHD1, MAGIX, SLC38A11,
NFKBIB, ELAPOR1, RPS6KA5, MDS2, NEK2, KCNC2, P2RX3, NTRK3, TSPAN19, RP11-526A4.1, CAMK1G, AMDHD1, SEC14L6, VRK2, ARHGAP8, MTBP, ABC7-42404400C24.1, SLC7A14, TAOK2, MMP8, TRPV4, B3GALT1, KCNJ10, GPN2, RP11-212P7.1,
CD101, SLC51A, LRTOMT, FBXO24, MAP1LC3C, FAM161A, NOS2P3, MPPED1, GCNT3, ZFR2, TMEM191C, ADH4, SLIRP, MUC13, PRKD3, CTD-3105H18.18, CCDC125, ZNF253, SGK3, DCDC1, BMP8B, C12orf76, CACNA1A, ZNF556, RP11-345J4.3,
CTRL, TYW5, SMCR8, COQ7, PRDM7, TENM1, AP1G1, CDH15, ZNF114, DDX25, EMC4, MRI1, MGMT, MANSC1, ATP10B, ZNF585A, APOBEC3G, ADARB1, ST7L, HLA-DQB1, HDDC3, C16orf95, KRT15, MFSD2B, CEP41,
RP11-586D19.1, TAF8, SLC16A2, PRELID3A, GSG1, C16orf89, TNFRSF9, STAP2, FRMPD1, RAP1GAP, CINP, CC2D1A, IL7R, TRIQK, RP11-451G4.2, ZNF765, SDCCAG8, LY75-CD302, PLD6, DUSP19, SANBR, TWIST1, BRPF1, SLC35E3, HK3,
INIP, C1orf216, GIMAP2, ZNF677, TSSC2, NAV3, ZNF566, HERPUD2, RP11-484L7.2, SIGLEC14, MKRN1, GMIP, ANKRD36B, NEIL3, THADA, USP54, PPP6C, SLC36A4, SMOX, ZNF724, RP11-80H18.3, CD40, TSPEAR, CNTN1, KIF18B,
CEP76, GPR183, PROSER3, DLGAP1, TSR3, DCAF16, REXO1L1P, PSD4, SIPA1L3, RP11-347C12.3, EPHA5, L2HGDH, USP19, PSMD12, ARHGEF39, C21orf58, NAAA, USP33, TRPV1, SSUH2, MYO7A, FHDC1, ZNF439, EYS, ATF6B
